Organism: Homo sapiens
Source: Probes & Drugs

Targets (11):
- HDAC1 (histone deacetylase 1): biochemical pActivity 7.51
- HDAC10 (histone deacetylase 10): biochemical pActivity 7.15
- HDAC11 (histone deacetylase 11): biochemical pActivity 7.24
- HDAC2 (histone deacetylase 2): biochemical pActivity 6.68
- HDAC3 (histone deacetylase 3): biochemical pActivity 7.4
- HDAC4 (histone deacetylase 4): biochemical pActivity 6.8
- HDAC5 (histone deacetylase 5): biochemical pActivity 7.26
- HDAC6 (histone deacetylase 6): biochemical pActivity 8.71
- HDAC7 (histone deacetylase 7): biochemical pActivity 7.14
- HDAC8 (histone deacetylase 8): biochemical pActivity 6.92
- HDAC9 (histone deacetylase 9): biochemical pActivity 7.0

Compound: PD081670
